Organism: Arabidopsis thaliana
Source: Gene Ontology annotations
Aspect: molecular function
Evidence codes: IBA biological aspect of ancestor; IEA electronic annotation

Genes annotated directly (1):
- AT5G53850 (haloacid dehalogenase-like hydrolase family protein): enables, IEA; IBA

GO term: methylthioribulose 1-phosphate dehydratase activity
Catalysis of the reaction: S-methyl-5-thio-D-ribulose 1-phosphate = 5-(methylthio)-2,3-dioxopentyl phosphate + H2O.
Identifier: GO:0046570
Synonyms: 5-methylthioribulose-1-phosphate 4-dehydratase activity; methylthioribulose-1-phosphate dehydratase activity; S-methyl-5-thio-D-ribulose-1-phosphate hydro-lyase activity; S-methyl-5-thio-D-ribulose-1-phosphate hydro-lyase[5-(methylthio)-2,3-dioxopentyl-phosphate-forming]
Parent terms: is a hydro-lyase activity
